# TG(20:0/18:3(9Z,12Z,15Z)/22:5(7Z,10Z,13Z,16Z,19Z))

Organism: Homo sapiens
Source: Harmonizome dataset HMDB Metabolites of Enzymes
Set type: metabolite
Association: protein-metabolite associations by manual literature curation
Measurement: association by literature curation

Genes (34):
- APOA1 (apolipoprotein A1)
- APOA4 (apolipoprotein A4)
- APOA5 (apolipoprotein A5)
- APOB (apolipoprotein B)
- APOC3 (apolipoprotein C3)
- APOE (apolipoprotein E)
- CD36 (CD36 molecule (CD36 blood group))
- CEL (carboxyl ester lipase)
- CES1 (carboxylesterase 1)
- CETP (cholesteryl ester transfer protein)
- CPT1A (carnitine palmitoyltransferase 1A)
- CPT1B (carnitine palmitoyltransferase 1B)
- CPT2 (carnitine palmitoyltransferase 2)
- DGAT1 (diacylglycerol O-acyltransferase 1)
- DGAT2 (diacylglycerol O-acyltransferase 2)
- LIPA (lipase A, lysosomal acid type)
- LIPC (lipase C, hepatic type)
- LIPE (lipase E, hormone sensitive type)
- LIPF (lipase F, gastric type)
- LIPG (lipase G, endothelial type)
- LPL (lipoprotein lipase)
- MGLL (monoglyceride lipase)
- MOGAT1 (monoacylglycerol O-acyltransferase 1)
- MOGAT2 (monoacylglycerol O-acyltransferase 2)
- MOGAT3 (monoacylglycerol O-acyltransferase 3)
- MTTP (microsomal triglyceride transfer protein)
- P4HB (prolyl 4-hydroxylase subunit beta)
- PLB1 (phospholipase B1)
- PNLIP (pancreatic lipase)
- PNLIPRP1 (pancreatic lipase related protein 1)
- PNLIPRP2 (pancreatic lipase related protein 2 (gene/pseudogene))
- PNPLA3 (patatin like domain 3, 1-acylglycerol-3-phosphate O-acyltransferase)
- PNPLA4 (patatin like domain 4, phospholipase and triacylglycerol lipase)
- SLC27A1 (solute carrier family 27 member 1)

Link: http://www.hmdb.ca/metabolites/HMDB46098
